PFOCR Pathway Figure Associations 2024
Organism: Homo sapiens
Source: Harmonizome
Sets of genes/proteins extracted from pathway figures in research publications using optical character recognition, updated for 2024

EGR1, NEDD9 (PMC11019826__F8; Utility of l-carnitine for preventing liver tumors derived from metabolic dysfunction–associated steatohepatitis (Pathway Figure Optical Character Recognition, ))
ADAM10, APC, SMO (PMC1994616__F2; New molecularly targeted therapies for lung cancer (Pathway Figure Optical Character Recognition, ))
CDH2, CTNNB1, TEF (PMC1458968__F4; Structure, Expression, and Function of a Novel Intercalated Disc Protein, Xin (Pathway Figure Optical Character Recognition, ))
ACE2, IL1B, TMPRSS2 (PMC10224264__F3; Hypothesized mechanism of coronavirus-induced neuronal damage via oxidative stress and mitochondria dysfunction (Pathway Figure Optical Character Recognition, ))
RHEB, TSC1, TSC2 (PMC2788159__F2; Current proposed mechanisms of amino acid sensing by mTORC1 Amino acids are imported into the cells via various amino acid transporters and activate mTORC1 either by amino acid metabolites or by undefined membrane/intracellular amino acid sensor(s) (Pathway Figure Optical Character Recognition, ))
ADIPOQ, GAPDH, SIRT1, STK11 (PMC10993426__F7; Metabolites, metabolic pathways and related metabolic genes that work in autophagy (Pathway Figure Optical Character Recognition, ))
IL23R, JAK2, STAT3, STAT4, TYK2 (PMC11056518__F3; IL-23 and IL-12 and their receptors, with summary of associated effector cells, cytokines, and immune function (Pathway Figure Optical Character Recognition, ))
CDC42, EPHB2, MYLK, NTRK1, RHO, RHOA (PMC1852708__F6; Illustration of key proteins in the Rho GTPase signal-transduction pathway, focusing on the KALRN, CDGAP, and MYLK genes (Pathway Figure Optical Character Recognition, ))
BMP2, BMP4, BMP7 (PMC3034644__F2; Self-regulation in Xenopus dorsal-ventral patterning.The pathway consists of a network of BMP-interacting proteins (Pathway Figure Optical Character Recognition, ))
IL1B, SYK, TNF, TREM2 (PMC10869798__F2; Microglial activation and neurodegeneration (Pathway Figure Optical Character Recognition, ))
MTOR, PDK1, PTEN (PMC1052008__F1; Activation of PI3K/Akt signaling in adaptive versus maladaptive hypertrophy (Pathway Figure Optical Character Recognition, ))
AXL, GAS6 (PMC10159521__F9; miR-613 suppresses renal cell carcinoma proliferation, invasion and migration by regulating the AXL/AKT pathway (Pathway Figure Optical Character Recognition, ))
IRS1, MTOR, SMAD2, SMAD3 (PMC2950751__F9; Summary schematic illustrating the adaptations of select genes of the IGF-1/PI3K/Akt pathway involved in protein synthesis and degradation analyzed in the plantaris muscle (Pathway Figure Optical Character Recognition, ))
MTOR, RHEB, TSC1, TSC2 (PMC2570606__F6; Proposed model for the effects of hypoxia-induced energy stress on them TOR pathway in HNSCC cells (Pathway Figure Optical Character Recognition, ))
CD4, FOXO1 (PMC10276824__GA; FOXO1 regulates Th17 cell-mediated hepatocellular carcinoma recurrence after hepatic ischemia-reperfusion injury (Pathway Figure Optical Character Recognition, ))
HGF, IGF1, MIF (PMC2829627__F2; Tumor-associated angiogenesis is sustained through stromal microenvironment crosstalk (Pathway Figure Optical Character Recognition, ))
ELK1, FOS, FYN, JUN (PMC1383515__F6; Proposed tentative mechanism underlying MAFA-mediated selective inhibition of FcɛRI-induced cytokine gene transcription (Pathway Figure Optical Character Recognition, ))
CFTR, NPC1, NPC2 (PMC3192251__F2; NPC and CF converge on multiple intracellular trafficking pathways (Pathway Figure Optical Character Recognition, ))
ABI1, GC, PC, PEPC, RAC1, RCN1 (PMC2815894__F2; Network of ABA-induced stomatal closure (Pathway Figure Optical Character Recognition, ))
IGF1, NGF, TRPV1 (PMC2430694__F2; Inflammatory Pain: The Cellular Basis of Heat Hyperalgesia. (Pathway Figure Optical Character Recognition, ))
CD28, CD80, CD86, FAS (PMC10534925__F3; Epidermal Growth Factor Receptor-Targeted Neoantigen Peptide Vaccination for the Treatment of Non-Small Cell Lung Cancer and Glioblastoma (Pathway Figure Optical Character Recognition, ))
ERBB2, SNCG (PMC10239817__F1; Peptides in reversing chemoresistance of breast cancer: current facts and future prospects (Pathway Figure Optical Character Recognition, ))
ACSL1, MTOR, RXRA, TG (PMC10468807__F1; lncRNAs are involved in tumor cell lipid metabolism by targeting different signaling pathways (Pathway Figure Optical Character Recognition, ))
IGF1, IGF1R, IRS2, PTEN (PMC1456930__F5; The molecular pathways controlling AB generation during aging (Pathway Figure Optical Character Recognition, ))
CYP11A1, CYP17A1, CYP19A1, CYP3A4, HSD3B2 (PMC11049451__F3; Estrogen biosynthesis pathway from cholesterol to estetrol with the enzymes involved (Pathway Figure Optical Character Recognition, ))
CD4, FAS, SET (PMC10535809__F2; Host and HBV Interactions and Their Potential Impact on Clinical Outcomes (Pathway Figure Optical Character Recognition, ))
FYN, GRB2, GRB7, MDM2, NRAS, PTEN (PMC10854812__F5; Function of CD133 protein (Pathway Figure Optical Character Recognition, ))
FOS, JUN, SRC (PMC3243079__F2; Non-genomic ERA pathway (Pathway Figure Optical Character Recognition, ))
CASP1, IL1B, IL1R1, MYD88, TLR2, TLR4 (PMC2066195__F10; IL-1R1/MyD88 signaling and the inflammasome are essential in pulmonary inflammation and fibrosis in mice (Pathway Figure Optical Character Recognition, ))
BAX, E2F1, MDM2 (PMC2040891__F5; UVB acts at both the switch and the switched pathway to trigger UV-induced apoptosis (Pathway Figure Optical Character Recognition, ))
